# GATA11 binding targets

Organism: Arabidopsis thaliana
Source: Plant Cistrome DAP-seq (O'Malley et al. 2016)
Assay: DAP-seq on native, methylated leaf genomic DNA
Peaks: 3149
Target rule: peak summit from 1,000 bp upstream to 200 bp downstream of the gene start

Genes with a peak near their start (1051):
AARE, ABCG34, ABCI17, ABI3, ACO1, ACO3, ACS9, ACT12, ADK2, ADL6, ADS2, AFB5, AGD6, AGD7, AGF1, AGL30, AGL83, AGL93, AGP30, AHL19, AHP5, ALS3, ALY1, AO4, AOX2,
APG1, APX1, APY1, ARAD1, ARF1, ARF16, ARFA1D, ARFA1F, ARP5, ASD1, AT1G01230, AT1G01260, AT1G02470, AT1G03670, AT1G04200, AT1G04290, AT1G04420, AT1G04430, AT1G04700, AT1G04890, AT1G05290, AT1G05350, AT1G06630, AT1G07070, AT1G07885,
AT1G08400, AT1G08410, AT1G08760, AT1G09195, AT1G09200, AT1G09640, AT1G09980, AT1G10400, AT1G11560, AT1G12500, AT1G14060, AT1G14070, AT1G14210, AT1G14430, AT1G15015, AT1G15150, AT1G15280, AT1G16000, AT1G16180, AT1G16858, AT1G16860, AT1G17450, AT1G18560, AT1G19370, AT1G20040,
AT1G20110, AT1G20460, AT1G20515, AT1G20735, AT1G20795, AT1G21500, AT1G21695, AT1G21738, AT1G22950, AT1G23110, AT1G23130, AT1G23600, AT1G24095, AT1G26200, AT1G26410, AT1G26590, AT1G27540, AT1G27710, AT1G28850, AT1G28860, AT1G28870, AT1G28880, AT1G29030, AT1G30190, AT1G30200,
AT1G30630, AT1G30640, AT1G30880, AT1G30890, AT1G31335, AT1G31730, AT1G32220, AT1G34315, AT1G34320, AT1G35150, AT1G35220, AT1G36050, AT1G36925, AT1G38131, AT1G41875, AT1G45163, AT1G45688, AT1G47885, AT1G47980, AT1G48580, AT1G48670, AT1G49560, AT1G49650, AT1G50000, AT1G50575,
AT1G50630, AT1G50970, AT1G51400, AT1G51430, AT1G52350, AT1G52360, AT1G52640, AT1G52650, AT1G53210, AT1G53250, AT1G53430, AT1G53660, AT1G54050, AT1G54230, AT1G54290, AT1G54300, AT1G54385, AT1G54530, AT1G55525, AT1G55590, AT1G55625, AT1G55700, AT1G56140, AT1G56660, AT1G56680,
AT1G57620, AT1G59570, AT1G60070, AT1G61180, AT1G61540, AT1G61860, AT1G62020, AT1G63230, AT1G63520, AT1G63750, AT1G63840, AT1G64120, AT1G64130, AT1G64320, AT1G64470, AT1G64650, AT1G64870, AT1G65220, AT1G66810, AT1G67350, AT1G67590, AT1G67760, AT1G69000, AT1G69020, AT1G69510,
AT1G70030, AT1G71000, AT1G71410, AT1G71900, AT1G71940, AT1G72020, AT1G72030, AT1G72220, AT1G72852, AT1G72855, AT1G73602, AT1G74205, AT1G74370, AT1G74910, AT1G75140, AT1G75460, AT1G75760, AT1G75870, AT1G76050, AT1G76185, AT1G76570, AT1G76640, AT1G76940, AT1G78620, AT1G78880,
AT1G78882, AT1G78890, AT1G78895, AT1G79100, AT1G80360, AT2G01010, AT2G01020, AT2G01021, AT2G01023, AT2G01100, AT2G01560, AT2G01690, AT2G02410, AT2G04280, AT2G04305, AT2G04800, AT2G07687, AT2G08986, AT2G10921, AT2G12461, AT2G13547, AT2G15170, AT2G15240, AT2G15640, AT2G16019,
AT2G16020, AT2G16630, AT2G17020, AT2G17030, AT2G17305, AT2G17705, AT2G17975, AT2G18100, AT2G18270, AT2G18600, AT2G18735, AT2G18740, AT2G19010, AT2G20110, AT2G20625, AT2G20780, AT2G20784, AT2G21840, AT2G22070, AT2G23370, AT2G24300, AT2G24560, AT2G24696, AT2G24780, AT2G25130,
AT2G25305, AT2G25430, AT2G26100, AT2G26680, AT2G27130, AT2G28330, AT2G28480, AT2G28990, AT2G29020, AT2G29040, AT2G29500, AT2G29510, AT2G30050, AT2G30115, AT2G30550, AT2G30960, AT2G31345, AT2G33950, AT2G33960, AT2G33970, AT2G34050, AT2G34060, AT2G34150, AT2G34330, AT2G34350,
AT2G34655, AT2G35850, AT2G36290, AT2G36295, AT2G36670, AT2G36720, AT2G37230, AT2G37240, AT2G37470, AT2G37585, AT2G37960, AT2G38365, AT2G38430, AT2G38660, AT2G39360, AT2G39750, AT2G39960, AT2G40280, AT2G41250, AT2G41360, AT2G42510, AT2G43745, AT2G43780, AT2G44310, AT2G44730,
AT2G44735, AT2G45290, AT2G45403, AT2G46380, AT2G47500, AT2G48020, AT3G01160, AT3G01400, AT3G02468, AT3G02510, AT3G02960, AT3G03140, AT3G03160, AT3G03240, AT3G03440, AT3G03610, AT3G04860, AT3G04930, AT3G06040, AT3G06590, AT3G06895, AT3G07460, AT3G07790, AT3G07950, AT3G08630,
AT3G08890, AT3G09585, AT3G10350, AT3G10526, AT3G10750, AT3G10900, AT3G11130, AT3G12150, AT3G12190, AT3G12590, AT3G13061, AT3G13062, AT3G13690, AT3G14740, AT3G14780, AT3G15550, AT3G16650, AT3G16750, AT3G17400, AT3G17998, AT3G18535, AT3G18779, AT3G21215, AT3G22470, AT3G23300,
AT3G23660, AT3G24460, AT3G24640, AT3G25060, AT3G25719, AT3G25720, AT3G26050, AT3G26250, AT3G26630, AT3G27220, AT3G27230, AT3G28140, AT3G28715, AT3G28899, AT3G29255, AT3G29633, AT3G32040, AT3G32190, AT3G41761, AT3G41762, AT3G41979, AT3G42786, AT3G42800, AT3G43110, AT3G43240,
AT3G43340, AT3G43420, AT3G43432, AT3G43850, AT3G44330, AT3G44428, AT3G46600, AT3G49510, AT3G49520, AT3G49601, AT3G49710, AT3G49720, AT3G49744, AT3G51140, AT3G51370, AT3G51750, AT3G52765, AT3G53430, AT3G53440, AT3G53611, AT3G53680, AT3G53740, AT3G54400, AT3G55410, AT3G55600,
AT3G56120, AT3G56750, AT3G57440, AT3G57480, AT3G58310, AT3G58600, AT3G58610, AT3G58660, AT3G58860, AT3G59040, AT3G59070, AT3G59170, AT3G59980, AT3G60690, AT3G61010, AT3G61340, AT3G62280, AT3G62285, AT3G62422, AT3G62580, AT4G00390, AT4G00525, AT4G01735, AT4G01740, AT4G01865,
AT4G01920, AT4G01925, AT4G02540, AT4G02630, AT4G02725, AT4G02760, AT4G02930, AT4G03090, AT4G04190, AT4G08210, AT4G08520, AT4G08730, AT4G08740, AT4G09190, AT4G09690, AT4G10140, AT4G12270, AT4G12640, AT4G12650, AT4G12840, AT4G12850, AT4G12930, AT4G12940, AT4G13370, AT4G13650,
AT4G14272, AT4G14305, AT4G14320, AT4G14330, AT4G14920, AT4G15040, AT4G16380, AT4G16695, AT4G17150, AT4G17240, AT4G17310, AT4G17540, AT4G18030, AT4G18060, AT4G18070, AT4G18180, AT4G18380, AT4G18501, AT4G18870, AT4G19010, AT4G19480, AT4G19900, AT4G20290, AT4G22212, AT4G22230,
AT4G22233, AT4G22235, AT4G24070, AT4G24370, AT4G24380, AT4G24530, AT4G24840, AT4G25870, AT4G26450, AT4G26470, AT4G26960, AT4G26965, AT4G26990, AT4G27840, AT4G28570, AT4G29260, AT4G30260, AT4G31470, AT4G31480, AT4G31490, AT4G32285, AT4G32475, AT4G32640, AT4G33400, AT4G33590,
AT4G33640, AT4G34790, AT4G34880, AT4G35690, AT4G35810, AT4G35820, AT4G35940, AT4G36140, AT4G36150, AT4G36640, AT4G37022, AT4G37685, AT4G38070, AT4G38260, AT4G38932, AT4G38940, AT4G39670, AT4G39672, AT4G39986, AT59, AT5G01430, AT5G01800, AT5G02385, AT5G02420, AT5G02502,
AT5G02760, AT5G03870, AT5G04670, AT5G05180, AT5G05220, AT5G06580, AT5G07572, AT5G08580, AT5G09443, AT5G09445, AT5G09450, AT5G09460, AT5G09461, AT5G09462, AT5G09463, AT5G09850, AT5G10340, AT5G10960, AT5G11480, AT5G11980, AT5G12450, AT5G12850, AT5G13225, AT5G13230, AT5G13845,
AT5G14050, AT5G14430, AT5G15610, AT5G15802, AT5G15805, AT5G15948, AT5G15950, AT5G16060, AT5G16300, AT5G16500, AT5G16890, AT5G17080, AT5G17190, AT5G17960, AT5G19120, AT5G19221, AT5G19510, AT5G20080, AT5G20170, AT5G20180, AT5G20190, AT5G20600, AT5G20610, AT5G20660, AT5G20885,
AT5G20890, AT5G22070, AT5G22490, AT5G22660, AT5G22760, AT5G24340, AT5G24710, AT5G25100, AT5G25520, AT5G25570, AT5G26680, AT5G27967, AT5G28740, AT5G28824, AT5G35160, AT5G35740, AT5G35753, AT5G35910, AT5G35926, AT5G35995, AT5G36290, AT5G37485, AT5G37900, AT5G37930, AT5G38212,
AT5G38890, AT5G39990, AT5G40040, AT5G40645, AT5G41630, AT5G42090, AT5G42110, AT5G42150, AT5G42530, AT5G43020, AT5G43420, AT5G43455, AT5G43670, AT5G43960, AT5G44040, AT5G44050, AT5G44220, AT5G44585, AT5G45290, AT5G46230, AT5G46630, AT5G47030, AT5G47170, AT5G47229, AT5G47360,
AT5G47390, AT5G47480, AT5G48710, AT5G49200, AT5G49250, AT5G49540, AT5G51440, AT5G51610, AT5G51790, AT5G51930, AT5G52430, AT5G52620, AT5G53140, AT5G53150, AT5G53310, AT5G53320, AT5G53330, AT5G53480, AT5G54095, AT5G54830, AT5G54970, AT5G55290, AT5G55520, AT5G55600, AT5G55610,
AT5G55660, AT5G55790, AT5G55800, AT5G56810, AT5G57060, AT5G57460, AT5G58000, AT5G59170, AT5G59450, AT5G59945, AT5G60160, AT5G60170, AT5G60570, AT5G60700, AT5G61910, AT5G64150, AT5G64590, AT5G65260, AT5G65570, AT5G66270, AT5G66710, AT5G66810, AT5G66830, AT5G66840, AT5G67220,
AT7SL-1, ATERDJ2A, ATERDJ3B, ATGRIP, ATHM3, AtLEA4-1, ATMDAR2, ATMIN7, ATP5, ATRER1C1, ATSLY1, ATX1, AUG5, AVA-P1, BET10, BGLU22, BG_PPAP, BIM2, BLI, BLOS2, BPC5, BPM3, BSMT1, BTI2, BUB3.1,
BZIP53, Cand2, Cand7, CAP1, CAT1, CAX4, CCC1, CDC48, CDC48C, CEF, CEG, CEV1, CFIM-25, CGR3, CJD1, CLASP, CLC-F, CLF, CLPX, CMT2, CNGC7, CNX2, COI1, COL3, cpHsc70-1,
CPK26, CPK4, CPL3, cPT1, CRB, CRSH, CSI1, CSLC6, CSLD5, CSTF77, CXE20, CYP71A14, CYP71B11, CYP79A4P, DAA1, DEG14, DL1, DL1C, dNK, DPD1, DRL1, DRP3A, DWF5, ECA1, EGY2,
EICBP.B, EIF4B1, EIF4B2, EIN2, EMB1075, emb1473, EMB2024, emb2739, EML1, ENOC, ERF7, EXPA16, EXT3, EYE, FACE2, FAH1, FH6, FLA20, FLD, FTSH12, FZR2, FZR3, GAMMA CAL1, GAPCP-1, GAS41,
GASA4, GATA26, GATA29, GAUT10, GAUT11, GCH, GCL2, GER2, GF14 PHI, GH9A1, GH9B5, GH9B7, GID1C, GN, GNA1, GNC, GONST4, GOS12, GRF2, GRF3, GRF5, GRL, GRP2, GTE2, GTE7,
GTG2, GXM2, GXMT1, HAP13, HB-7, HB18, HO3, HOG1, HSBP, Hsp70-15, HSP91, HTA11, HTA7, HTB2, HTB9, HVT1, HYD1, IAA8, IBR5, IDD14, iPGAM1, iPGAM2, IRX14-L, IRX9-L, ISU1,
JAX1, JAZ12, KCS10, KINESIN-13A, KMS2, LCR75, LGO, LIP1, LOG7, LRS1, LSM3A, MAT3, MCC1, MCM5, MEE11, MEE21, MEE53, MEE55, MEF1, MES11, MES16, MGP3, MIR156a, MIR156d, MIR158b,
MIR162b, MIR166a, MIR168a, MIR168b, MIR169b, MIR172a, MIR319a, MIR394a, MIR403, MIR774a, MIR822, MIR833a, MIR849, MIR859, mMDH1, MNS2, MPK19, MPK2, MPK6, MSRB7, MSRB9, MTACP-1, MTHFR1, MTHFR2, MTO3,
MUR1, MYB11, MYB89, MYB96, NAC017, NAC077, NAC099, NACA3, NCED2, NDL1, NDPK3, NF-YA1, NF-YB12, NF-YB13, NFXL2, NMNAT, NPX1, NRPB1, NSF, NUDT11, NUDT16, OPT9, ORC1B, ORP3B, OTP84,
OTP85, PAI1, PAP13, PAP85, PCS2, PDC2, PDE327, PDIL1-1, PDIL5-2, PEN2, PEPC1, PGK, PGR5, PGSIP6, PIN4, PK3, PLC4, PLDALPHA1, PLDP1, PLE, PLIM2b, PLP3b, PPAN, PPC3, PPCK1,
PR5, PRA1.B4, PRA1.B6, PRN, PRSL1, PRT1, PSAF, PTR1, PUT2, QUA1, QUA3, RAB6A, RAB8, RABA1f, RABH1c, RAD5, RAN3, RCE1, RDR6, REM1, REM22, RIE1, RLP7, RMI1, RPL10B,
RPL3P, RPS2, RRP4, RS31a, RTFL8, RVE2, RWA2, S1P, SAC3B, SAG20, SAM1, SAUR36, SBP1, SCD1, SCPL27, SEP2, SETH2, SETH3, SGR4, SHA1, SHM4, SIP1;2, SLAH2, SLD1, SMT3,
SNM1, SNRK2.1, SNRK2.4, SOUL-1, SP1L3, SPK1, SPPL1, SQE2, SQP1, STIPL1, STL2P, STR16, STT3B, SUB1, SUVH7, SVL4, SVP, TBL1, TBL14, TCP1, TCP8, TEX1, TFIIIA, TGH, THO1,
THO7, TIC21, TIM50, TMN1, TOM22-V, TOPII, TPLATE, TPR3, TRFL3, TRM10, TUA2, TUA3, TUA4, TUB1, TUB7, Tudor1, TUF, U2.2, UBA1, UBC16, UBQ1, UBQ7, UDG4, UGD2, UGD3,
UGP2, UMAMIT37, UNE5, UPS3, UVR3, UXS1, VAP27-1, VGT1, VHA-A, VHA-A1, VHA-C3, VLN1, VPS25, VPS28-2, VPS54, VTI1B, WIP1, WOL, WOX7, WRKY36, WRNEXO, XPL1, XRCC3, XXT5, YSL7,
ZAR1

Family: C2C2gata
Product: GATA transcription factor 11
GEO sample: GSM1925207
